Organism: Homo sapiens
Source: miEAA, NPInter mature

microRNAs (10):
hsa-miR-103a-2-5p, hsa-miR-129-5p, hsa-miR-130a-3p, hsa-miR-15b-5p, hsa-miR-195-3p, hsa-miR-23a-3p, hsa-miR-23b-3p, hsa-miR-23c, hsa-miR-329-3p, hsa-miR-362-5p

microRNA set: RP4-785G19.2
